Organism: Drosophila melanogaster
Source: Alliance of Genome Resources disease annotations
Evidence codes: IEA electronic annotation

Associated genes (1):
- eIF2Bgamma (eukaryotic translation initiation factor 2B subunit gamma): implicated via orthology, IEA based on EIF2B3 (Hsa)

Disease: leukoencephalopathy with vanishing white matter 3
A leukoencephalopathy with vanishing white matter that has material basis in homozygous or compound heterozygous mutation in the EIF2B3 gene on chromosome 1p34.
Identifier: DOID:0070372
Synonyms: EIF2B3-RELATED CONDITION; VWM3
Parent terms: is a leukoencephalopathy with vanishing white matter
